Organism: Homo sapiens
Source: Enrichr library Rummagene signatures
Set type: gene sets mined from supplementary tables of open-access papers
Resource: https://rummagene.com/

Labelled up (309):
AAK1, ABHD17A, ACHE, ACOXL, ACVR2B, ADGRA2, ADPRH, AHCYL2, ANGPTL4, ANKRD34A, ANTKMT, APLN, APOBEC3B, APOBEC3D, APOBEC3F, APOBEC3G, APOBEC3H, ARL2BP, ARL4C, ARL6IP5, ARL6IP6, ARPP19, ASCC2, AURKB, B4GALNT3,
BARX1, BDNF, BMPER, BOLA3, BTG3, CABLES1, CALM3, CAV1, CCDC14, CCDC154, CCDC28B, CCL20, CCNE1, CD274, CD9, CDC6, CDCA3, CDH5, CDK9, CEACAM1, CEACAM5, CEACAM6, CEACAM7, CEBPD, CEMIP,
CENPM, CFDP1, CHPF, CHRNA1, CLDN1, CLDN5, CLEC3B, CNGA3, CNN2, COL12A1, COL8A1, COMTD1, COTL1, CPM, CREB3L1, CTSD, CX3CL1, CXCL1, CXCL10, CXCL2, CXCL3, CXCL5, CXCL6, CYP1A2, DAAM2,
DACT2, DCPS, DHODH, DHX33, DIAPH1, DMBT1, DNTTIP1, DOHH, DUSP9, EFNA5, EFNB1, EGFR, EGR1, EHD1, ELK3, ELOVL3, ENC1, ENTPD2, ENTPD6, EPB41, EPHA2, EPHX4, ESM1, ESRRA, F2RL3,
FA2H, FAAP24, FAM43A, FAM89A, FBXL14, FGFRL1, FOXRED2, FRMD3, FRZB, FUZ, FZD9, GAK, GCHFR, GGT1, GGT2P, GGT3P, GGTLC1, GGTLC2, GGTLC3, GHDC, GIPC1, GLRX5, GMPR, GPR137B, GSKIP,
HAS2, HAS3, HBEGF, HCST, HES2, HOMER3, HSF4, HTRA1, ICAM1, ICAM5, IGFL2, IGFL3, IGFL4, IGSF21, IL17C, IL6R, IMPDH1, INTS10, ITIH5, ITPKA, IVL, JPH1, KCNF1, KHK, KIF26A,
KIFC3, KMT5A, KREMEN1, LASP1, LCAT, LGMN, LHFPL6, LIF, LIX1L, LMCD1, LOXL2, LOXL4, LPL, LRATD2, LRRC20, LRRC46, LSS, MAL2, MAP2K4, MAP4, MARK2, MATK, MATN2, MBOAT1, MFSD2A,
MICOS10-NBL1, MLLT6, MMP1, MMP13, MMP17, MRPL49, MT1X, MT2A, MTHFSD, MZT1, NAB2, NBL1, NEIL3, NGF, NKX2-1, NPTX1, NR2F6, NRG1, NRK, NRM, NRP2, OBP2A, OBP2B, OCRL, OLFM2,
OLFML1, OPN1SW, PBXIP1, PCSK1, PCSK1N, PDLIM2, PDZD4, PHACTR3, PHF19, PHLDA2, PHLDA3, PHTF2, PIF1, PINK1, PKMYT1, PLA2G3, PLAT, PLAUR, PLEK2, PMVK, PPP1R14D, PREP, PRODH, PRPF31, PSG1,
PSG3, PSG4, PSG6, PSG7, PSG8, PSG9, PSMA7, PSMB10, PTGS2, RABEP1, RABL2A, RABL2B, RAPGEF1, RASSF10, RECQL4, REEP6, RFLNB, RGCC, RIPOR3, RNF148, RNFT2, RPF1, RPIA, RPL22L1, RPS6KA4,
RRBP1, RTN4R, RTN4RL1, RXFP4, SACK1A, SAPCD1, SART1, SCLY, SEMA3B, SFT2D3, SFTPB, SFTPD, SHISA2, SHMT1, SLAMF7, SLC25A10, SLC35D2, SLC38A4, SLC45A4, SLC60A1, SLC7A9, SLN, SMPD1, SMPD4, SPRR1B,
SPRYD3, SSBP4, STIMATE, STRADB, STYK1, SULF1, SUZ12, SVIP, TASP1, TGFB2, THBD, TIMP3, TLNRD1, TM2D1, TMC8, TMEM134, TMEM158, TMSB10, TNFRSF10A, TNFRSF10B, TNFRSF10C, TNFRSF10D, TNFRSF18, TNFSF15, TOR2A,
TP53INP2, TREM1, UHRF1, USP20, USP22, VAV2, VSIG1, WIF1, ZNF787

Gene list: PMC4640868-pone.0142061.s001.xlsx-Table I-Table I Top 100 Up- And Down-Regulated Genes After NKX2-1 Knockdown In Each Cell Line As Displayed In Figure 2D Heatmap Log2 siNKX2-1 siNTC
Study: PMC4640868
